spermatogenic failure 76
Rattus norvegicus, Rat Genome Database disease ontology annotations

A spermatogenic failure characterized by oligoasthenoteratozoospermia that has material basis in homozygous mutation in the CCDC34 gene on chromosome 11p14.1.

Identifier: DOID:0070575
Synonyms: SPGF76
Parent terms: is a autosomal recessive disease; is a spermatogenic failure
Evidence codes: ISO sequence orthology

Genes annotated directly (1):
- Ccdc34 (coiled-coil domain containing 34): ISO from ClinVar; ISO from OMIM
